GO term: 17-beta-hydroxysteroid dehydrogenase (NADP+) activity
Species: Arabidopsis thaliana
Database: Gene Ontology annotations
Description: Catalysis of the reaction: a 17-beta-hydroxysteroid + NADP+ = a 17-oxosteroid + NADPH + H+.
Identifier: GO:0072582
Parent terms: is a steroid dehydrogenase activity, acting on the CH-OH group of donors, NAD or NADP as acceptor
Aspect: molecular function
Evidence codes: IDA direct assay

Genes annotated directly (1):
- HSD1 (hydroxysteroid dehydrogenase 1): enables, IDA PMID:17074428
